Organism: Mus musculus
Source: Gene Ontology annotations
Aspect: cellular component
Evidence codes: IMP mutant phenotype

Genes annotated directly (1):
- Sdcbp (syndecan binding protein): part of, IMP PMID:11498591

GO term: interleukin-5 receptor complex
A protein complex that binds interleukin-3; comprises an alpha and a beta subunit. The alpha chain is specific to the interleukin-5 receptor, whereas the beta chain is shared with the receptors for granulocyte-macrophage colony-stimulating factor and interleukin-3.
Identifier: GO:0005895
Synonyms: IL-5 receptor complex
Parent terms: is a plasma membrane signaling receptor complex
